MTX3 (Homo sapiens): relations recorded in curated interaction databases

MTX3 interacts with AKAP1 (BioGRID) [PMID 34079125]; APLNR (IntAct/BioGRID) [PMID 28514442, 33961781]; APOO (BioGRID) [PMID 32877691]; APOOL (BioGRID) [PMID 33961781]; AQP3 (BioGRID) [PMID 33961781]; BSCL2 (BioGRID) [PMID 33961781]; CACNG4 (IntAct/BioGRID) [PMID 26186194, 28514442, 33961781]; CD244 (IntAct/BioGRID) [PMID 26186194, 28514442, 33961781]; CD68 (IntAct/BioGRID) [PMID 26186194, 28514442, 33961781]; CHCHD3 (BioGRID) [PMID 33961781]; CLEC5A (IntAct/BioGRID) [PMID 26186194, 28514442, 33961781]; CMKLR1 (BioGRID) [PMID 33961781]; CMTM8 (BioGRID) [PMID 33961781]; COX14 (IntAct/BioGRID) [PMID 29568061]; CRLF2 (BioGRID) [PMID 33961781]; CXCR4 (BioGRID) [PMID 33961781]; DIABLO (BioGRID) [PMID 32877691]; DUSP21 (BioGRID) [PMID 27432908]; EPSTI1 (BioGRID) [PMID 33961781]; FAXC (BioGRID) [PMID 33961781]; FIS1 (BioGRID) [PMID 32877691]; GPR12 (BioGRID) [PMID 33961781]; GTF2E2 (BioGRID) [PMID 33961781]; HSCB (IntAct/BioGRID) [PMID 28380382]; KIF14 (BioGRID) [PMID 31586073].
MTX3 interacts with KIF23 (BioGRID) [PMID 31586073]; KLK1 (BioGRID) [PMID 33961781]; LAMP2 (IntAct/BioGRID) [PMID 28514442]; LMBR1L (BioGRID) [PMID 31073040]; LPAR6 (IntAct/BioGRID) [PMID 26186194, 28514442, 33961781]; LRRK2 (IntAct) [PMID 31046837]; MAGEA8 (BioGRID) [PMID 33961781]; MGARP (BioGRID) [PMID 33961781]; MLNR (BioGRID) [PMID 33961781]; MTCH1 (BioGRID) [PMID 32877691]; MTCH2 (BioGRID) [PMID 32877691]; MTX2 (IntAct/BioGRID) [PMID 28514442, 32877691, 33961781]; NADK2 (BioGRID) [PMID 33961781]; OCIAD1 (BioGRID) [PMID 32877691, 33961781]; PCNP (BioGRID) [PMID 33961781]; PCSK1N (BioGRID) [PMID 33961781]; PLEKHA4 (BioGRID) [PMID 31091453]; PLGRKT (IntAct/BioGRID) [PMID 29568061]; PTGIR (IntAct/BioGRID) [PMID 28514442, 33961781]; PTH2R (BioGRID) [PMID 33961781]; RHOT2 (BioGRID) [PMID 32877691]; RPS14 (BioGRID) [PMID 33961781]; SCO1 (IntAct/BioGRID) [PMID 29568061]; SFXN1 (IntAct/BioGRID) [PMID 29568061]; SLC15A1 (IntAct/BioGRID) [PMID 28514442, 33961781].
MTX3 interacts with SLC18A1 (BioGRID) [PMID 26186194]; SLC18A2 (BioGRID) [PMID 33961781]; SLC20A1 (IntAct/BioGRID) [PMID 28514442]; SLC22A16 (IntAct/BioGRID) [PMID 28514442, 33961781]; SLC22A4 (BioGRID) [PMID 33961781]; SLC22A6 (IntAct/BioGRID) [PMID 28514442, 33961781]; SLC22A8 (BioGRID) [PMID 33961781]; SLC22A9 (IntAct/BioGRID) [PMID 28514442, 33961781]; SLC24A3 (BioGRID) [PMID 33961781]; SLC2A8 (BioGRID) [PMID 33961781]; SLC2A9 (BioGRID) [PMID 33961781]; SLC37A3 (IntAct/BioGRID) [PMID 28514442, 33961781]; SLC39A9 (IntAct/BioGRID) [PMID 28514442, 33961781]; SLC5A6 (BioGRID) [PMID 33961781]; SLC5A8 (IntAct/BioGRID) [PMID 28514442, 33961781]; SNRNP27 (IntAct/BioGRID) [PMID 28514442, 33961781]; SPSB4 (BioGRID) [PMID 33961781]; SV2A (BioGRID) [PMID 33961781]; SYP (BioGRID) [PMID 33961781]; TMEM171 (IntAct/BioGRID) [PMID 26186194, 28514442, 33961781]; TNF (IntAct/BioGRID) [PMID 26186194, 28514442, 33961781]; TNFRSF1B (BioGRID) [PMID 33961781]; TOMM22 (IntAct/BioGRID) [PMID 29568061]; TPTE2 (BioGRID) [PMID 33961781]; TRAK1 (BioGRID) [PMID 33961781].
MTX3 interacts with TRNT1 (BioGRID) [PMID 33961781].